Malignant cell, Undefined, Basal cell carcinoma
Homo sapiens, CellMarker 2.0

Papers: Clonal replacement of tumor-specific T cells following PD-1 blockade. Nature medicine 2019 (PMID 31359002) | Investigating Mechanisms of Response or Resistance to Immune Checkpoint Inhibitors by Analyzing Cell-Cell Communications in Tumors Before and After Programmed Cell Death-1 (PD-1) Targeted Therapy: An Integrative Analysis Using Single-cell RNA and Bulk-RNA Sequencing Data. Oncoimmunology 2021 (PMID 33868792)
Tissue: Undefined
Condition: Basal cell carcinoma

Marker genes (2):
- EPCAM (epithelial cell adhesion molecule): experiment (PMID 31359002, 33868792)
- TP63 (tumor protein p63): experiment (PMID 31359002, 33868792)
